microRNA set: Cdkn1b
Species: Mus musculus
Database: miEAA, miRTarBase mature

microRNAs (6):
mmu-miR-222-3p mmu-miR-221-3p mmu-miR-1192 mmu-miR-503-5p mmu-miR-223-3p mmu-miR-495-3p
